lung metastasis
Mus musculus, Rat Genome Database disease ontology annotations

This disease involves transfer of a neoplasm from its primary site to the lung. Because a lung metastasis develops from some underlying cancer elsewhere in the body, it is called a secondary malignancy.

Identifier: DOID:9009121
Synonyms: lung metastases; metastatic lung disease
Parent terms: is a lung cancer; is a Neoplasm Metastasis
Evidence codes: IDA direct assay; IMP mutant phenotype; ISO sequence orthology

Genes annotated directly (33):
- Ntrk3 (neurotrophic tyrosine kinase, receptor, type 3): ameliorates, IMP PMID:20802235
- Cttn (cortactin): ameliorates, ISO PMID:24549769
- Ddr1 (discoidin domain receptor family, member 1): IMP PMID:29483153
- Iqsec1 (IQ motif and Sec7 domain 1): ISO PMID:18084281
- Ccng1 (cyclin G1): IMP PMID:30565428
- Map3k1 (mitogen-activated protein kinase kinase kinase 1): ameliorates, IMP PMID:16568086
- Hilpda (hypoxia inducible lipid droplet associated): ISO PMID:31142329
- Src (src proto-oncogene, non-receptor tyrosine kinase): ameliorates, ISO PMID:27078847 | treatment, ISO PMID:15753384
- Cblb (Cbl proto-oncogene b): severity, ISO PMID:28334634
- Sf3b4 (splicing factor 3b, subunit 4): ISO PMID:30391496
- Ddr2 (discoidin domain receptor family, member 2): exacerbates, ISO PMID:24556606
- Fosl2 (fos-like antigen 2): ISO PMID:30326930
- Map3k8 (mitogen-activated protein kinase kinase kinase 8): ameliorates, ISO PMID:23982215
- Fasn (fatty acid synthase): ISO PMID:20604875
- Azgp1 (alpha-2-glycoprotein 1, zinc): ameliorates, ISO PMID:26902423; ISO PMID:27993894
- Adam28 (a disintegrin and metallopeptidase domain 28): ameliorates, ISO PMID:22636800; ISO PMID:26800504
- Rptor (regulatory associated protein of MTOR, complex 1): IMP PMID:29809146
- Arid2 (AT-rich interaction domain 2): exacerbates, ISO PMID:32071245
- Arhgap5 (Rho GTPase activating protein 5): IMP PMID:20860838
- Ca12 (carbonic anhydrase 12): ameliorates, ISO PMID:29786141
- Mir423 (microRNA 423): ISO PMID:30326930
- Tes (testin LIM domain protein): ameliorates, ISO PMID:22957844; ISO PMID:30728082
- Itgav (integrin alpha V): treatment, ISO PMID:20841470
- Rictor (RPTOR independent companion of MTOR, complex 2): IMP PMID:29809146; ISO PMID:20978191
- Chd4 (chromodomain helicase DNA binding protein 4): ameliorates, ISO PMID:28486105
- Cxcr4 (C-X-C motif chemokine receptor 4): ameliorates, IMP PMID:18071913; IMP PMID:26498029; ISO PMID:16000558; 1 more
- Mir744 (microRNA 744): treatment, ISO PMID:25961434
- Ptprb (protein tyrosine phosphatase receptor type B): treatment, IMP PMID:23899555
- Col10a1 (collagen, type X, alpha 1): ameliorates, ISO PMID:33324550
- Nf2 (neurofibromin 2): ISO PMID:26443326
- Sox30 (SRY (sex determining region Y)-box 30): ameliorates, IDA PMID:29739711
- Pagr1a (PAXIP1 associated glutamate rich protein 1A): ISO PMID:33833989
- Mir494 (microRNA 494): ameliorates, ISO PMID:25820676; ISO PMID:28055013
